cytoplasmic translational initiation (GO:0002183)
Drosophila melanogaster, FlyEnrichr library GO Biological Process GeneRIF

Set type: genes linked to the term through PubMed papers that mention both

Genes (14):
ana2, Cyfip, eIF1A, eIF4E1, Fmr1, grk, msl-2, nanos, orb2, pAbp, SAK, spn-B, Sxl, Unr
